THAP11 (THAP domain containing 11)
Homo sapiens, ChEA3 tissue library, ovary

Content: genes co-expressed with the factor in samples of this tissue

Co-expressed genes (300):
SNF8 RABL6 NELFB IRF2BP1 MED22 NLRX1 SGTA RIC8A GFER TBL3 ADISSP EDC4 H2AX ROM1 SPATC1L POLRMT UHRF1 CHMP1A DDX11L2 TAB1 ADRM1 GTF2F1 ACOT7 C19orf81 WDR18
SLC25A10 POLD1 ZNF672 DDX54 SSNA1 KRT8P19 RALY HSPBP1 SPOUT1 HRAS ABC13-48559800H2.1 MTX1LP ZNF598 RNF126 RPSAP61 RP11-170M17.2 FANCG LMNB2 FNDC10 PRPF31 CDT1 TRIM28 SAPCD2 ATAD3A DLST
CCDC102A RP11-302B13.1 SLX9 KIAA2013 MRPS34 NDOR1 NCLN RP11-350E12.5 TMEM203 GRWD1 AC017081.2 MAP2K2 NOC2L CCAR2 CFL1 XXYLT1 RPS2 TMEM161A SH3GLB2 KCNQ4 C17orf58 ZDHHC18 GMEB2 IDH3B RUVBL2
ZNF668 MEX3B THAP4 MRPL12 HNRNPM THOP1 ORAI1 RPS26P6 CTC-428G20.1 KIF7 TAF6L RP11-216N21.2 CEP131 RP13-15M17.1 CCDC137 NPM1P31 DUS3L ISOC2 RP11-20O24.4 OR7M1P PRX TMEM115 RPS17P5 VPS4A MTATP6P2
R3HDM4 PNPLA2 AKT1S1 BTBD2 PACSIN3 OMP IFRD2 SNAPC2 EEF1A1P1 AC012513.4 DCTN2 RP11-195F19.5 RP11-57C19.6 CTC-512J14.5 TIMM8AP1 CTA-331F8.1 RP1-313L4.4 GRK6 TEDC2 EEFSEC PTBP1 RPS3P6 AC009302.2 FAM89B MRPS2
TUBGCP2 RP11-73B8.2 ZNF358 SLC25A39 EMC8 RP11-204K16.1 RPS24P13 PLEKHM2 RPS4XP9 RNF26 UBE2SP2 RP11-52B19.1 PTGES3P2 CHLSN RP11-483K5.2 XPO6 RPL29P22 NPRL3 OLA1P1 RPS3AP15 TUBB4B OR6K1P ZNF768 NPM1P9 RP3-445O10.1
RPL4P5 ZMYND19 AL021546.6 PSMD3 HOXD13 CHCHD3P1 APOBEC3H FASN FTH1P21 ZNF593 SYNM NMT1 FUNDC2P2 TSSC4 CNNM3 RP11-432M8.12 RNF187 UCK2 SIGMAR1 BRD7P5 BCKDK TOP1MT GATD3 NME4 TPM3P1
SORBS3 FBXW5 GIT1 RP11-421N8.1 FZD2 MAD2L2 SRM RRP1 GPS1 PGP AC005740.3 CPTP ATG4B FAM50A FBXL19 CDK11B RP11-297K7.1 AC015849.14 C1orf159 PHB1 PHRF1 RAB1B CHID1 LGALS12 WDR5
SUMO2P4 KCTD2 TEDC1 ZNF787 SPATA2L MTG1 DYNC2I2 RP11-109L13.1 SDF4 TAF10 PKMYT1 MAPKAPK3 IGKV2D-24 MAN2A2 MYG1 DGCR6L NACAP8 TMEM201 AC022210.2 ARMC6 GNAI2 NCS1 ATG9A MYPOP TP53I13
RBM14 TCF3 ENDOG SMG5 TK1 YDJC RP11-321E2.6 AURKAIP1 NDUFB4P12 IPO4 MCM3AP PRPF19 TRAF2 TOMM40 SF3A2 LRWD1 IRAK1 ZNHIT2 MLST8 SAC3D1 DNAJC11 SLC39A7 RHOT2 LIG1 GALK1
SLC27A4 RAVER1 NOSIP STUB1 UBALD1 MYBL2 GALNS G6PC3 FAM86LP PRR7 INCENP RRS1 POLR3H INPP5J NRGN RPS12P26 CORO1B USF2 TUT1 DVL1 TMEM250 SIX5 BAHD1 TMEM109 NLE1
CDC34 DGKZ TSPAN4 TMEM54 CD276 POMGNT2 RP3-342P20.2 RPS26P8 RSAD1 SH3GL1 TMUB1 BRAT1 SHISA8 EWSR1 ZNF778 NTHL1 CBR1 RPS6KA4 ACD PHLDA2 ZCCHC3 MAZ RIOX1 SLC39A3 ZNF653
